Pathway: fatty acid β-oxidation (unsaturated, odd number)
Species: Homo sapiens
Database: Biocyc, Enrichment Map gene sets
Identifier: PWY-5137

Genes (2):
ECI1 ECI2
